# regulation of glycoprotein biosynthetic process

Organism: Homo sapiens
Source: Harmonizome dataset GO Biological Process Annotations 2015
Set type: biological process

Any process that modulates the rate, frequency, or extent of the chemical reactions and pathways resulting in the formation of glycoproteins, any protein that contains covalently bound glycose (i.e. monosaccharide) residues; the glycose occurs most commonly as oligosaccharide or fairly small polysaccharide but occasionally as monosaccharide. (Gene Ontology, GO_0010559)

Genes (29):
- AATF (apoptosis antagonizing transcription factor)
- ABCA7 (ATP binding cassette subfamily A member 7)
- ACER2 (alkaline ceramidase 2)
- ARFGEF1 (ARF guanine nucleotide exchange factor 1)
- BACE2 (beta-secretase 2)
- BCL2 (BCL2 apoptosis regulator)
- CCL19 (C-C motif chemokine ligand 19)
- CCL21 (C-C motif chemokine ligand 21)
- CCR7 (C-C motif chemokine receptor 7)
- CHP1 (calcineurin like EF-hand protein 1)
- CTNNB1 (catenin beta 1)
- FKTN (fukutin)
- GATA1 (GATA binding protein 1)
- HBEGF (heparin binding EGF like growth factor)
- ITM2B (integral membrane protein 2B)
- JAK3 (Janus kinase 3)
- KAT2B (lysine acetyltransferase 2B)
- MT3 (metallothionein 3)
- NECAB3 (N-terminal EF-hand calcium binding protein 3)
- OGA (O-GlcNAcase)
- PAWR (pro-apoptotic WT1 regulator)
- PLCB1 (phospholipase C beta 1)
- PXYLP1 (2-phosphoxylose phosphatase 1)
- RAMP1 (receptor activity modifying protein 1)
- SLC51B (SLC51 subunit beta)
- SOAT1 (sterol O-acyltransferase 1)
- TCF7L2 (transcription factor 7 like 2)
- TINF2 (TERF1 interacting nuclear factor 2)
- TMEM59 (transmembrane protein 59)

Link: http://amigo.geneontology.org/amigo/term/GO:0010559
